Organism: Homo sapiens
Source: miEAA, HMDD precursor

microRNAs (63):
- hsa-mir-143
- hsa-mir-17
- hsa-mir-134
- hsa-mir-1-1
- hsa-mir-377
- hsa-let-7b
- hsa-mir-29a
- hsa-mir-29b-1
- hsa-mir-34c
- hsa-mir-151a
- hsa-mir-34a
- hsa-mir-208b
- hsa-mir-107
- hsa-mir-133b
- hsa-mir-182
- hsa-mir-425
- hsa-mir-195
- hsa-mir-106b
- hsa-mir-99a
- hsa-mir-21
- hsa-mir-145
- hsa-mir-150
- hsa-mir-181a-2
- hsa-mir-29b-2
- hsa-mir-146a
- hsa-mir-106a
- hsa-mir-486-1
- hsa-mir-24-2
- hsa-mir-92a-1
- hsa-mir-20a
- hsa-mir-1-2
- hsa-mir-660
- hsa-mir-31
- hsa-mir-208a
- hsa-mir-499a
- hsa-mir-23a
- hsa-mir-424
- hsa-mir-144
- hsa-mir-133a-1
- hsa-mir-149
- hsa-mir-133a-2
- hsa-mir-210
- hsa-mir-10b
- hsa-mir-92a-2
- hsa-mir-22
- hsa-mir-423
- hsa-let-7g
- hsa-mir-98
- hsa-mir-155
- hsa-mir-130a
- hsa-mir-378a
- hsa-mir-24-1
- hsa-mir-320a
- hsa-mir-197
- hsa-mir-206
- hsa-mir-223
- hsa-mir-328
- hsa-mir-30a
- hsa-mir-132
- hsa-mir-186
- hsa-mir-126
- hsa-mir-451a
- hsa-mir-196a-2

microRNA set: Myocardial Infarction
